# PMC5584250-oncotarget-08-51296.nxml--DUB ZUP1

Organism: Homo sapiens
Source: Enrichr library Rummagene transcription factors
Set type: gene sets mined from supplementary tables of open-access papers
Resource: https://rummagene.com/

Genes (10):
UCHL5, USP1, USP10, USP11, USP16, USP22, USP3, USP40, USP48, VCPIP1

Study: PMC5584250
